Organism: Rattus norvegicus
Source: Rat Genome Database disease ontology annotations
Evidence codes: ISO sequence orthology

Genes annotated directly (1):
- Atp1a1 (ATPase Na+/K+ transporting subunit alpha 1): ISO from OMIM; ISO from ClinVar PMID:25741868

Disease: HYPOMAGNESEMIA, SEIZURES, AND INTELLECTUAL DISABILITY 2
Identifier: DOID:9006615
Synonyms: HOMGSMR2; Hypomagnesemia, Seizures, and Mental Retardation 2
Parent terms: is a HYPOMAGNESEMIA, SEIZURES, AND INTELLECTUAL DISABILITY
